Organism: Homo sapiens
Source: DisGeNET, curated associations
Class: Disease or Syndrome

Associated genes (5):
- CNGA3 (cyclic nucleotide gated channel subunit alpha 3): score 0.30; CTD; 1 papers
- GNAT2 (G protein subunit alpha transducin 2): score 0.30; CTD; 1 papers
- PDE6H (phosphodiesterase 6H): score 0.30; CTD; 1 papers
- ATF6 (activating transcription factor 6): score 0.30; CTD; 1 papers
- CNGB3 (cyclic nucleotide gated channel subunit beta 3): score 0.30; CTD; 1 papers

Disease: Color Blindness, Green
UMLS: C0239777
